Organism: Homo sapiens
Source: Human Phenotype Ontology gene annotations

Genes with this phenotype in their diseases (4):
- UROD (uroporphyrinogen decarboxylase): Hepatoerythropoietic porphyria (ORPHA:95159, frequent)
- HMBS (hydroxymethylbilane synthase): ENCEPHALOPATHY, PORPHYRIA-RELATED (OMIM:620704, 1/3)
- CPOX (coproporphyrinogen oxidase): harderoporphyria (OMIM:618892)
- UROS (uroporphyrinogen III synthase): congenital erythropoietic porphyria (OMIM:263700, 2/2)

Phenotype: Red urine
An abnormal red color of the urine.
Identifier: HP:0040318
Parent terms: is a Abnormal urinary color
